# N-acetylglucosamine kinase activity

Organism: Dictyostelium discoideum
Source: Gene Ontology annotations
Aspect: molecular function
Evidence codes: IEA electronic annotation

Catalysis of the reaction: N-acetyl-D-glucosamine + ATP = N-acetyl-D-glucosamine 6-phosphate + ADP + H+.

Genes annotated directly (1):
- DDB_G0284433 (hypothetical protein): enables, IEA

Identifier: GO:0045127
Parent terms: is a carbohydrate kinase activity
